Set: astrocytoma
Species: Homo sapiens
Database: Harmonizome dataset GWASdb SNP-Phenotype Associations
Description: A glial tumor of the brain or spinal cord showing astrocytic differentiation. It includes the following clinicopathological entities: pilocytic astrocytoma, diffuse astrocytoma, anaplastic astrocytoma, pleomorphic xanthoastrocytoma, subependymal giant cell astrocytoma, and glioblastoma.. Neoplasms of the brain and spinal cord derived from glial cells which vary from histologically benign forms to highly anaplastic and malignant tumors. Fibrillary astrocytomas are the most common type and may be classified in order of increasing malignancy (grades I through IV). In the first two decades of life, astrocytomas tend to originate in the cerebellar hemispheres; in adults, they most frequently arise in the cerebrum and frequently undergo malignant transformation (MeSH).|Neoplasms of the brain and spinal cord derived from glial cells which vary from histologically benign forms to highly anaplastic and malignant tumors. Fibrillary astrocytomas are the most common type and may be classified in order of increasing malignancy (grades I through IV). In the first two decades of life, astrocytomas tend to originate in the cerebellar hemispheres; in adults, they most frequently arise in the cerebrum and frequently undergo malignant transformation. (From Devita et al., Cancer: Principles and Practice of Oncology, 5th ed, pp2013-7; Holland et al., Cancer Medicine, 3d ed, p1082) (Experimental Factor Ontology, EFO_0000272)
Link: http://jjwanglab.org/gwasdb/gwasdb2/gwasdb2/go_trait/HP:0009592
Set type: phenotype
Association: gene-phenotype associations by manual GWAS curation
Measurement: genetic association by data aggregation from genome-wide association and other genetic association studies

Genes (66):
- SSBP2 (single stranded DNA binding protein 2)
- USP10 (ubiquitin specific peptidase 10)
- APBA2 (amyloid beta precursor protein binding family A member 2)
- KAT2B (lysine acetyltransferase 2B)
- LINC00189 (long independently transcribed non-coding RNA 189)
- DCC (DCC netrin 1 receptor)
- ABCC1 (ATP binding cassette subfamily C member 1 (ABCC1 blood group))
- FARP1 (FERM, ARH/RhoGEF and pleckstrin domain protein 1)
- CACNA1C (calcium voltage-gated channel subunit alpha1 C)
- OGFRL1 (opioid growth factor receptor like 1)
- FRMD8 (FERM domain containing 8)
- PCSK6 (proprotein convertase subtilisin/kexin type 6)
- IQSEC3 (IQ motif and Sec7 domain ArfGEF 3)
- ITPR2 (inositol 1,4,5-trisphosphate receptor type 2)
- MAN1B1 (mannosidase alpha class 1B member 1)
- SHROOM3 (shroom family member 3)
- LOC146513
- ZMYND15 (zinc finger MYND-type containing 15)
- TTYH1 (tweety family member 1)
- LOC100507195
- BTNL2 (butyrophilin like 2)
- ALKBH6 (alkB homolog 6, nucleotide demethylase)
- DOCK1 (dedicator of cytokinesis 1)
- CLIP3 (CAP-Gly domain containing linker protein 3)
- SRGAP1 (SLIT-ROBO Rho GTPase activating protein 1)
- SCARB1 (scavenger receptor class B member 1)
- PTPRO (protein tyrosine phosphatase receptor type O)
- PAQR5 (progestin and adipoQ receptor family member 5)
- GPA33 (glycoprotein A33)
- ADARB2 (adenosine deaminase RNA specific B2 (inactive))
- AIFM2 (AIF family member 2, ferroptosis suppressor)
- SP100 (SP100 nuclear body protein)
- GTSF1 (gametocyte specific factor 1)
- RNF168 (ring finger protein 168)
- FAM13A (family with sequence similarity 13 member A)
- DPH6 (diphthamine biosynthesis 6)
- FOXP1 (forkhead box P1)
- MRPL23 (mitochondrial ribosomal protein L23)
- ARHGEF10 (Rho guanine nucleotide exchange factor 10)
- PPA2 (inorganic pyrophosphatase 2)
- DLG2 (discs large MAGUK scaffold protein 2)
- PRKN (parkin RBR E3 ubiquitin protein ligase)
- GNAI1 (G protein subunit alpha i1)
- NUDT3 (nudix hydrolase 3)
- PITPNM3 (PITPNM family member 3)
- DOCK5 (dedicator of cytokinesis 5)
- CDH23 (cadherin related 23)
- DGKI (diacylglycerol kinase iota)
- TMEM222 (transmembrane protein 222)
- CEP128 (centrosomal protein 128)
- DAB1 (DAB adaptor protein 1)
- PKHD1 (PKHD1 ciliary IPT domain containing fibrocystin/polyductin)
- GABRB1 (gamma-aminobutyric acid type A receptor subunit beta1)
- AADACL3 (arylacetamide deacetylase like 3)
- ARID1A (AT-rich interaction domain 1A)
- INSC (INSC spindle orientation adaptor protein)
- LOXHD1 (lipoxygenase homology PLAT domains 1)
- MARCHF1 (membrane associated ring-CH-type finger 1)
- MTHFR (methylenetetrahydrofolate reductase)
- SLIT3 (slit guidance ligand 3)
- MROH2A (maestro heat like repeat family member 2A)
- RAI1 (retinoic acid induced 1)
- MTUS1 (microtubule associated scaffold protein 1)
- ADGRB3 (adhesion G protein-coupled receptor B3)
- SASH1 (SAM and SH3 domain containing 1)
- ONECUT2 (one cut homeobox 2)
